heme A biosynthetic process
Gallus gallus, Gene Ontology annotations

The chemical reactions and pathways resulting in the formation of heme A, a derivative of heme found in cytochrome aa3.

Identifier: GO:0006784
Synonyms: haem A biosynthesis; haem A biosynthetic process; heme A anabolism; heme A biosynthesis; heme A formation; heme A synthesis
Parent terms: is a heme biosynthetic process
Aspect: biological process
Evidence codes: IBA biological aspect of ancestor; IEA electronic annotation

Genes annotated directly (1):
- COX15 (COX15, cytochrome c oxidase assembly homolog): involved in, IEA; IBA

Genes annotated directly: involved in, IEA (6):
- ALAS1 (5'-aminolevulinate synthase 1)
- COX10 (COX10, heme A:farnesyltransferase cytochrome c oxidase assembly factor)
- HMBS (hydroxymethylbilane synthase)
- PPOX (protoporphyrinogen oxidase)
- UROD (uroporphyrinogen decarboxylase)
- UROS (uroporphyrinogen III synthase)
